# PD075894

Organism: Homo sapiens
Source: Probes & Drugs

Targets (6):
- HTR3B (5-hydroxytryptamine receptor 3B): biochemical pActivity 7.05
- HTR1A (5-hydroxytryptamine receptor 1A): biochemical pActivity 6.46
- HTR1F (5-hydroxytryptamine receptor 1F): biochemical pActivity 6.46
- HTR1B (5-hydroxytryptamine receptor 1B): biochemical pActivity 6.46
- HTR3A (5-hydroxytryptamine receptor 3A): biochemical pActivity 7.05
- HTR1D (5-hydroxytryptamine receptor 1D): biochemical pActivity 6.46
